Organism: Homo sapiens
Source: Probes & Drugs

Targets (4):
- CYP1A2 (cytochrome P450 family 1 subfamily A member 2): biochemical pActivity 5.2
- CYP2D6 (cytochrome P450 family 2 subfamily D member 6 (gene/pseudogene)): biochemical pActivity 5.3
- CYP3A4 (cytochrome P450 family 3 subfamily A member 4): biochemical pActivity 4.9
- LMNA (lamin A/C): biochemical pActivity 5.2

Compound: Norcyclobenzaprine
